sporadic pumping
Caenorhabditis elegans, WormBase phenotype annotations

Pharyngeal pumping contractions are brief and occur arhythmically in response to stimulus compared to control.

Identifier: WBPhenotype:0001045
Parent terms: is a pharyngeal pumping reduced

Genes whose perturbation gives this phenotype (4):
- vav-1 (Protein vav;Protein vav-1): (allele) WBPaper00026850
- syd-9 (Zinc finger protein syd-9): (allele) WBPaper00027711
- eat-8: (allele) WBPaper00001709
- rab-3 (Ras-related protein Rab-3): (allele) WBPaper00027711
